Organism: Homo sapiens
Source: GenCC gene-disease validity submissions

Genes (1):
- DUOX2 (dual oxidase 2): strong (autosomal recessive, Labcorp Genetics (formerly Invitae)) PMID:12110737 PMID:16322276; definitive (autosomal recessive, Laboratory for Molecular Medicine); strong (semidominant, PanelApp Australia) PMID:12110737 PMID:16134168; supportive (autosomal recessive, Orphanet) PMID:25248169

Disease: thyroid dyshormonogenesis 6
Identifier: MONDO:0011792
